elongated mononucleate aseptate cell with cell cycle arrest in mitotic S-phase
Schizosaccharomyces pombe, PomBase single-locus phenotype annotations

A cell morphology phenotype in which a vegetative cell is elongated, has no septum, and contains one nucleus, and is arrested in mototic S-phase

Identifier: FYPO:0008033
Parent terms: is a elongated mononucleate aseptate vegetative cell

Genes whose perturbation gives this phenotype (1):
- dma1 (mitotic spindle checkpoint ubiquitin ligase Dma1): dma1delta (deletion, microscopy) PMID:36138017
